negative regulation of granulocyte differentiation
Homo sapiens, Harmonizome dataset GO Biological Process Annotations 2025

Any process that stops, prevents, or reduces the frequency, rate or extent of granulocyte differentiation. (Gene Ontology, GO_0030853)

Link: http://amigo.geneontology.org/amigo/term/GO:0030853
Set type: biological process
Association: gene-biological process associations from curated gene annotations
Measurement: association by literature curation

Genes (7):
ADIPOQ, C1QC, CEACAM1, INPP5D, PRDM16, RARA, RUNX1
